Organism: Homo sapiens
Source: miEAA, miRTarBase mature

microRNAs (3):
- hsa-miR-4662a-5p
- hsa-miR-590-3p
- hsa-miR-6768-3p

microRNA set: BANK1
